Staphylococcus IgG binding protein A  (Stap-coc SpA)
Therapeutic Target Database, clinical trial target

Gene: Stap-coc SpA
Synonyms: IgG-binding protein A; Staphylococcal protein A; SpA
Function: Plays a role in the inhibition of the host innate and adaptive immune responses. Possesses five immunoglobulin-binding domains that capture both the fragment crystallizable region (Fc region) and the Fab region (part of Ig that identifies antigen) of immunoglobulins. In turn, Staphylococcus aureus is protected from phagocytic killing via inhibition of Ig Fc region. In addition, the host elicited B-cell response is prevented due to a decrease of antibody-secreting cell proliferation that enter the bone marrow, thereby decreasing long-term antibody production. Inhibits osteogenesis by preventing osteoblast proliferation and expression of alkaline phosphatase, type I collagen, osteopontin and osteocalcin. Acts directly as a proinflammatory factor in the lung through its ability to bind and activate tumor necrosis factor alpha receptor 1/TNFRSF1A (By similarity).

Drugs by highest clinical status
Phase 1/2: 514G3
